pathogen-associated molecular pattern receptor signaling pathway
Arabidopsis thaliana, Gene Ontology annotations

The series of molecular signals initiated by a ligand binding of a pattern recognition receptor (PRR) to activate a plant innate immune response. PAMP-triggered immunity PRRs bind pathogen-associated molecular pattern (PAMPs), structures conserved among microbial species.

Identifier: GO:0140426
Synonyms: MAMP-triggered immunity signalling; PAMP receptor signaling pathway; PAMP-triggered immunity signalling pathway; pathogen-associated molecular pattern signalling; PTI signalling
Parent terms: is a pattern recognition receptor signaling pathway
Aspect: biological process
Evidence codes: EXP inferred from experiment; IDA direct assay; IEP expression pattern; IGI genetic interaction; IMP mutant phenotype; IPI physical interaction

Genes annotated directly (9):
- AT1G11960 (ERD (early-responsive to dehydration stress) family protein): acts upstream of or within, IGI with BIK1 PMID:32846426
- AT3G22600 (Bifunctional inhibitor/lipid-transfer protein/seed storage 2S albumin superfamily protein): involved in, IEP PMID:17194768
- AT3G45430 (Concanavalin A-like lectin protein kinase family protein): acts upstream of or within, IMP PMID:32345768
- AT5G65600 (Concanavalin A-like lectin protein kinase family protein): acts upstream of or within, IPI with UniProtKB:Q8RSY1 PMID:32977056
- EFR (EF-TU receptor): acts upstream of or within, IMP PMID:20113440
- FLS2: acts upstream of or within, IMP PMID:20113440
- PEN3: involved in, IDA PMID:23836668
- RLP23 (receptor like protein 23): acts upstream of or within, IMP PMID:32796867 | involved in, EXP PMID:32796867
- RLP42 (receptor like protein 42): involved in, EXP PMID:24259685
